Organism: Homo sapiens
Source: Harmonizome dataset DISEASES Text-mining Gene-Disease Association Evidence Scores
Set type: disease
Association: gene-disease associations from automated text-mining of biomedical literature
Measurement: association by text-mining

Genes (406):
CFH, HTRA1, VEGFA, CFB, ABCA4, C2, PLEKHA1, HMCN1, CFHR3, CFHR1, EFEMP1, TIMP3, CX3CR1, C3, RHO, RPE65, CFHR4, PLAT, LIPC, CFI, RAP2A, ELOVL4, FLT1, APOE, CCL2,
BEST1, SKIC2, HEPH, FBLN5, SMARCA2, AGBL4, POLR2B, VEGFB, CD46, NOA1, RDH8, COL18A1, CFHR5, CFHR2, SERPING1, SEBOX, ABCA1, KDR, CCR2, PGF, TLR3, NELFE, RLBP1, MMP2, SOD2,
FGF2, CRP, RING1, TRAPPC6B, CRB1, F13B, CD59, VLDLR, CD55, MARS1, MSRB2, CASP3, TDRP, IL17RC, AIF1, MMP9, HMOX1, KRT18, C5AR1, DIAPH2, CP, FN1, COL8A1, TJP1, NLRP3,
NRP1, C3AR1, TTC33, ELN, NR2E3, CLDN19, CCR3, FTMT, SCARB1, ICAM1, FGF1, SERPINF1, IMPG1, ERP29, PAM, HS3ST4, ELANE, OPN4, AKT1, ACER2, ARHGEF15, PLA2G12A, PON1, TNMD, ATP6AP2,
OCLN, TSPO, STARD3, SLC16A8, CRX, CETP, C1QTNF5, GSG1L, BCO2, CNTF, B3GLCT, PPP3R2, ADAMTS9, AMD1, CTSD, CX3CL1, DHX30, CARD17P, PILRA, LOXL1, TXN, CACNG3, CD68, KEAP1, FZD4,
CD34, OPTC, CST3, PLPPR4, HIF1A, GPX1, FASLG, TENT2, FADS1, NRL, GSTP1, SCAPER, CBX6, DUSP11, CAT, CXCL12, TIMP1, PLG, ANG, FKBPL, CLUL1, RHOJ, TNFRSF10A, NFE2L2, TIMP2,
VWF, MBTPS1, RCVRN, APOB, TLR4, THEMIS, VEGFC, ARR3, HSPA4, AHR, AOC3, CCN2, OSBP2, MTOR, BCO1, IMPG2, GPX4, PLA2G12B, THBS1, GPR75, LAMB4, CFP, DICER1, EIF2AK3, TP53INP1,
MME, TF, SIRT1, ANXA5, TNF, ZCWPW1, FMOD, BMP8B, GCLC, GPX5, PSMD1, GLB1, MMP14, RNF34, DHDH, XPOT, MGST1, ANGPT1, RBM39, CAPZB, ATP6V1B2, DSCR8, BDH2, KCTD5, ANGPTL7,
ALB, PRPH2, GDF6, FLT4, SYN3, BCL2L13, MMP3, PADI2, C5, C7, FILIP1L, SLC22A9, CLIC6, ADIPOR1, STAT1, ABCG1, JUN, TMEM45A, SUCNR1, THY1, CRYAB, SST, GABBR2, RPN2, HMOX2,
NXNL1, IGF2-AS, PRL, CLIC1, ATF4, FTL, MAS1, FTH1, GSTA3, ADGRG2, TXN2, GSTA2, GSTA4, TYRO3, GSTA1, CD200R1, CHM, RSAD2, UBE2E2, ANGPT2, RORA, RIPK1, MTHFD2, IGF1, SMOC2,
RGR, CREM, NRP2, IL6, PYDC1, COTL1, AGER, CR1, DDIT3, CLU, CLDN3, PTGS2, GRK1, TMCO1, PDGFC, INVS, NDP, CFD, VDAC3, DDIT4, MT1M, TNXB, HBA1, CRYBB2, MT4,
GCLM, TNXA, GPX3, APOBEC3A, DNTT, HSP90AB1, SCARB2, IL1B, RBMS2, CCL11, ANXA2, HEYL, HBA2, TGFB1, CD36, PPARG, STAT3, AIFM1, SON, ADIPOR2, RALA, MAP4K1, BAK1, TOMM20, TFR2,
ITGAM, GSTM5, EPHX1, GABPB1, VEGFD, FSCN2, PIGF, ANK1, F8, TLR2, QSOX1, SLC39A2, CLIC4, SLC22A7, SLC16A3, LRP5, CHRNA4, ROM1, LPCAT2, CLDN5, MUTYH, BMP4, CALB1, LRAT, SYT7,
RASSF3, ELOVL5, IL17A, CASP4, IGHG1, SLC24A5, BEND3, BBC3, P2RX7, VSIG4, MERTK, C1S, CEL, BACE2, GABRB2, ADAM9, SQSTM1, SRC, TGOLN2, SUCLA2, IGFALS, HMGB1, RAC3, ELF5, ADAMTS7,
FRK, SELE, SNAP91, MBD2, F10, RAC1, SLC7A4, DNPH1, ATIC, MATK, DPT, LCK, ABCC6, COL4A5, SEMA6A, PTPRB, RAP1B, MANF, RAP1GAP, PHF12, TOMM40, CD200, RAP1A, CCL24, ASPM,
PRDM16, CDK11A, VIM, EPAS1, DKK3, CCR4, NHS, TFG, CSF2RA, WIF1, PDGFB, PDC, CD44, RXRA, RRM2, TPT1, AMH, RPE, PLEK, HAND1, FGF4, RBP4, SLC39A8, GRIP1, UNG,
GUCA1A, ELOVL2, TAS2R38, GNAT1, PRELP, AGTR1

Gene list: degeneration of macula and posterior pole
